PMC7941218 F3
Homo sapiens, Enrichr library PFOCR Pathways 2023

Study: PMC7941218
Set type: genes read from a pathway figure of a published paper
Resource: https://pfocr.wikipathways.org/

Genes (13):
ACAN, APC, COL2A1, GDF5, GSK3B, MMP13, MSC, PITX1, SMAD4, SMAD5, SOX11, TRPS1, ZEB1
